Golgi to vacuole transport
Mus musculus, Gene Ontology annotations

The directed movement of substances from the Golgi to the vacuole.

Identifier: GO:0006896
Synonyms: Golgi to vacuole vesicle-mediated transport
Parent terms: is a post-Golgi vesicle-mediated transport; is a vacuolar transport
Child terms with annotated genes: Golgi to lysosome transport (13)
Aspect: biological process
Evidence codes: IBA biological aspect of ancestor; IEA electronic annotation; ISS sequence or structural similarity

Genes annotated directly (3):
- Ap3s1 (adaptor-related protein complex 3, sigma 1 subunit): involved in, IEA
- Ap3s2 (adaptor-related protein complex 3, sigma 2 subunit): involved in, IEA
- Vps29 (VPS29 retromer complex component): acts upstream of or within, ISS PMID:11062004

Genes annotated directly: involved in, IBA (8):
- Ap3m2 (adaptor-related protein complex 3, mu 2 subunit)
- Vti1b (vesicle transport through interaction with t-SNAREs 1B)
- Ap3m1 (adaptor-related protein complex 3, mu 1 subunit)
- Ap1m2 (adaptor protein complex AP-1, mu 2 subunit)
- Ap2m1 (adaptor-related protein complex 2, mu 1 subunit)
- Ap1m1 (adaptor-related protein complex AP-1, mu subunit 1)
- Vti1a (vesicle transport through interaction with t-SNAREs 1A)
- Ap3d1 (adaptor-related protein complex 3, delta 1 subunit)

Further genes annotated to more specific terms (13):
Ehd3 Ankfy1 Laptm5 Ap1g1 Cln3 Gak Rbsn Igf2r Sort1 Ap4m1 Ccdc91 Lamp1 M6pr
